Set: VORUCICLIB
Species: Homo sapiens
Database: Harmonizome dataset DGIdb Drug Targets 2026
Link: https://dgidb.org/results?searchType=drug&searchTerms=VORUCICLIB
Set type: drug
Association: protein-drug associations by data aggregation and curation
Measurement: association by data aggregation

Genes (15):
CSNK1G1, DYRK1B, LIMK1, CDK8, GSK3A, CDK4, CDK6, MAP2K2, CDK9, PIM1, CDK5, GSK3B, CDK1, CDK2, BRAF
